Disease: hereditary spastic paraplegia 30B
Species: Xenopus laevis
Database: Alliance of Genome Resources disease annotations
Description: A hereditary spastic paraplegia 30 that has material basis in homozygous mutation in the KIF1A gene on chromosome 2q37.
Identifier: DOID:0070646
Synonyms: autosomal recessive spastic paraplegia 30; autosomal recessive spastic paraplegia 30B; SPG30B
Parent terms: is a autosomal recessive disease; is a hereditary spastic paraplegia 30
Evidence codes: IEA electronic annotation

Associated genes (2):
- kif1a.S (kinesin family member 1A S homeolog): implicated via orthology, IEA based on KIF1A (Hsa)
- kif1a.L (kinesin family member 1A L homeolog): implicated via orthology, IEA based on KIF1A (Hsa)
